Set: Integrated cancer pathway
Species: Homo sapiens
Database: Harmonizome dataset WikiPathways Pathways 2024
Link: https://www.wikipathways.org/pathways/WP1971.html
Set type: pathway
Association: protein-pathway associations from curated pathways
Measurement: association by literature curation

Genes (44):
AKT1, ATF1, ATM, ATR, BACH1, BAD, BARD1, BAX, BBC3, BCL2, BLM, BRCA1, CASP3, CASP8, CASP9, CDC25A, CDC25B, CDK1, CDK2, CDK4, CDKN1A, CDKN1B, CDKN2B, CHEK1, CHEK2,
E2F1, JAK1, MAP3K5, MDM2, MMP1, MRE11, MSH2, MSH6, MYC, NOXA1, PLK1, POU2F1, PTEN, RAD50, RB1, SMAD2, SMAD3, STAT1, TP53
